# nhr-27 (Nuclear hormone receptor family member nhr-27)

Organism: Caenorhabditis elegans
Source: GTRD 18.06
Method: at least one ChIP-seq meta-cluster of the factor in the promoter, -1000 to +100 bp from the transcription start site

Bound genes (10):
- C17C3.22 (ncRNA)
- C17C3.23 (ncRNA)
- C51F7.3 (ncRNA)
- C51F7.4 (ncRNA)
- F44E5.4 (Heat shock protein 70)
- F44E5.5 (Heat shock protein 70)
- T03F7.14 (ncRNA)
- T03F7.8 (ncRNA)
- ZK994.7 (ncRNA)
- ZK994.t2 (tRNA-Lys)
